Organism: Homo sapiens
Source: ChEA3 tissue library, skin
Content: genes co-expressed with the factor in samples of this tissue

Co-expressed genes (300):
RP11-349G13.3, FIGNL1, RP11-644F5.17, CYCSP30, ARL2BPP1, RP11-804M7.2, TGIF2P1, NMNAT1P2, UFM1, SLC10A5, ELOCP31, ZNF175, OR2F2, MTND3P2, TRA2A, RPL23AP88, PHYHIPL, ZRANB2, PTPN20, PRIMPOL, SRGAP2C, TSNAX, NIPA2P4, RAB1A, SPAG16,
TMEM9B, CCDC152, ZNF418, ARGLU1, NPTN, GATM, CTC-499B15.1, U82695.9, RP11-569G9.7, CHCHD4P3, ZPR1, ANKRD20A18P, PCDHGA5, MAP4K5, ARL6IP6, RAB28, CTD-2290C23.1, PRKAA1, BCAP29, CBY3, RASA2, CLINT1, MINDY3, ZNF367, PCMTD1,
PSG2, CISD2, CDC37L1, PRRC1, RP11-710E1.1, TMPRSS11GP, CH507-9B2.9, NAALAD2, GRSF1, CAPZA3, LRIT2, TMEM128, RAB14, RLIG1, FAM76B, AP1AR, CLDN8, ALG13, ZC2HC1A, RP11-468E2.2, VBP1, GOT2P3, HNRNPH1, RP11-35D5.4, NAB1,
C1orf56, CDX4, RIOX2, C5orf15, HIPK1, PPP4R3A, OR7E28P, PCDHB4, TMEM14A, MTND5P26, ANKRD46, CCNT1, TSGA10, TMX3, USP6, KLRF2, KCTD3, MTHFD2L, CNTD1, PCDHB10, BTC, ID4, CLIP4, MIER3, PTTG3P,
H3-3B, IKZF5, RPL36AP43, TSPAN13, PANK1, EEF1AKMT2, RP11-478C6.6, COIL, WNT16, REEP1, NPY1R, UBE2D1, FBXO3, CMPK1, EIF4E, GPR52, GIPC2, MAT2B, MRFAP1L1, PDCD4, ITPRID2, C2orf69, STXBP3, ARHGAP12, ZNF772,
TMED2, SNRPCP10, GLMN, IER3IP1, ZNF550, CHCHD2P6, SERPINI1, ATF1, OTUD1, SRSF2, YTHDC1, THAP1, DPY19L4, CBR4, FAM204A, NACA4P, SUMO2, ZNF273, UBR1, CLDND1, SIAH1, ZNF236, CUL4A, THAP5, OARD1,
KIF21A, GHITM, MTMR11, PPP1R2, AASDHPPT, TRIT1, NHLRC2, TRAPPC6B, RERGL, TMEM100, SEPTIN7, TMEM126B, PARD6B, OSBPL11, RP11-1365D11.1, LNPK, MMD, FBXW7, GNPDA2, CTD-2104P17.1, MCM9, TUSC1, SINHCAFP3, DYNC1LI2, PLEKHF2,
NAP1L2, CTC-232P5.4, BMI1, SELENOT, HP1BP3, RPS27AP1, MEAF6, AXIN2, TFAP2C, FGF7P1, SCCPDH, YPEL2, SEC23A, AADACL2, RP11-313E19.1, GNAI1, TTC32, ZNF10, THAP12P2, THAP10, RP11-220I1.4, RFX3, ANGPTL5, TRMT13, UNC5CL,
AC005351.1, ZNF302, ZNF280C, KATNBL1, CHMP5, GAS2, RP11-213G2.3, ZFAND6, NXT2, CAPZA2, ATP5MC1P8, ISCA1, RP13-638C3.6, RAB40B, RP1-95L4.3, NDUFA5, CENPQ, GDF7, USP9YP13, SLC22A5, GET1, RMI1, SERPINE4P, AL928654.7, MAGT1,
APPBP2, NMNAT3, POLI, ZNF148, GTPBP10, PCDHB16, PRPF39, NACA3P, SLC19A2, CTC-559E9.9, ANKRD62P1, CD164, RCOR3, RPS3AP14, TOB2, PYGO1, CTD-2287O16.1, CLEC2A, C11orf71, PUS7, LIN9, GPBP1L1, PGGT1B, EBF3, ZBED11,
SMARCAD1, CCL15-CCL14, MOB1B, RPS4XP22, HELLS, GCH1, CARNMT1, CD9, RPL23, RMND5A, PSMD5, PCGF6, REEP3, OMD, TSN, SUMO4, KLRA1P, RAB6A, FANCB, ZNF570, GNG12, COA5, RP11-119D9.4, ZC3H11A, MSX1,
YTHDF2, TCERG1, THUMPD2, TSPAN8, PCMTD2, RP11-379B18.1, ZBTB43, ACTR3, KCTD18, ASB7, UGCG, WIF1, OTUD7A, GLTP, TMX1, ARHGEF35, GRIP1, ZBTB6, SLC35F5, RP11-477G18.2, RP11-307O1.1, FAM135A, ACBD3, CDC42SE2, GABARAPL2

Transcription factor: ZNF112 (zinc finger protein 112)
